# hyoscyamine CTD 00005451

Organism: Homo sapiens
Source: Enrichr library DSigDB
Set type: genes related to a drug: targets, kinase assay hits, perturbation signatures and literature links
Resource: http://tanlab.ucdenver.edu/DSigDB/DSigDBv1.0/

Genes (54):
- ABCB11 (ATP binding cassette subfamily B member 11)
- ABL1 (ABL proto-oncogene 1, non-receptor tyrosine kinase)
- ACHE (acetylcholinesterase (Yt blood group))
- AR (androgen receptor)
- BCAR1 (BCAR1 scaffold protein, Cas family member)
- BCHE (butyrylcholinesterase)
- CCNA1 (cyclin A1)
- CCND3 (cyclin D3)
- CCNE1 (cyclin E1)
- CCNE2 (cyclin E2)
- CD40 (CD40 molecule)
- CDC20 (cell division cycle 20)
- CDC6 (cell division cycle 6)
- CDK1 (cyclin dependent kinase 1)
- CES1 (carboxylesterase 1)
- CHRM1 (cholinergic receptor muscarinic 1)
- CHRM2 (cholinergic receptor muscarinic 2)
- CHRM3 (cholinergic receptor muscarinic 3)
- CHRM4 (cholinergic receptor muscarinic 4)
- CHRM5 (cholinergic receptor muscarinic 5)
- CHRNA4 (cholinergic receptor nicotinic alpha 4 subunit)
- CHRNB2 (cholinergic receptor nicotinic beta 2 subunit)
- CRH (corticotropin releasing hormone)
- CTNNB1 (catenin beta 1)
- CYP1A2 (cytochrome P450 family 1 subfamily A member 2)
- CYP2C9 (cytochrome P450 family 2 subfamily C member 9)
- CYP2D6 (cytochrome P450 family 2 subfamily D member 6 (gene/pseudogene))
- CYP3A4 (cytochrome P450 family 3 subfamily A member 4)
- DRD1 (dopamine receptor D1)
- DVL2 (dishevelled segment polarity protein 2)
- EDN1 (endothelin 1)
- EGFR (epidermal growth factor receptor)
- EZR (ezrin)
- FOS (Fos proto-oncogene, AP-1 transcription factor subunit)
- GLRA1 (glycine receptor alpha 1)
- GRM4 (glutamate metabotropic receptor 4)
- KCNJ3 (potassium inwardly rectifying channel subfamily J member 3)
- KIT (KIT proto-oncogene, receptor tyrosine kinase)
- LTF (lactotransferrin)
- MCM4 (minichromosome maintenance complex component 4)
- MCM6 (minichromosome maintenance complex component 6)
- NOTCH4 (notch receptor 4)
- PCNA (proliferating cell nuclear antigen)
- PTK2 (protein tyrosine kinase 2)
- PXN (paxillin)
- RAC3 (Rac family small GTPase 3)
- RGS4 (regulator of G protein signaling 4)
- RHOA (ras homolog family member A)
- SLC22A1 (solute carrier family 22 member 1)
- SLC22A2 (solute carrier family 22 member 2)
- SLC22A3 (solute carrier family 22 member 3)
- SLC22A4 (solute carrier family 22 member 4)
- TP53 (tumor protein p53)
- TRIO (trio Rho guanine nucleotide exchange factor)
